Transcription factor: ETS2 (ETS proto-oncogene 2, transcription factor)
Species: Homo sapiens
Database: ChEA3 tissue library, pancreas
Content: genes co-expressed with the factor in samples of this tissue

Co-expressed genes (299):
TFPI2, SH3BP4, RHPN2, RND1, MFHAS1, HSPB8, GDE1, BNIP5, YKT6, UBE2R2, PLPP3, CHSY1, SPSB1, LGR4, HNRNPA0, LHFPL2, RHOU, VGLL4, EHD4, DHX32, CTDSP2, DSC2, B3GNT5, PXDC1, ZFAND5,
CDR2, ADAMTS1, SH3PXD2B, CLIC6, C3orf52, MIDN, TMPRSS2, SMAD3, GPC4, F2RL1, SDC4, HOXA5, CSRNP2, TJP2, SAT1, EIF4G2, GALNT2, ZFAND3, ZSWIM6, ANKRD53, FZD9, PTPRK, UBAP1, DDX3X, MOB3B,
RNF122, MAPKAPK2, MARCKS, DAZAP2, CIMIP2B, PCDHB17P, UBE2Z, MEDAG, SPINT1, CDH1, TDG, SLC35D2, GCLC, RNF38, FAM168B, FAM107B, B4GALT1, NCK2, PABPC4, SQOR, CCDC50, UBTD2, ITGA2, RNF10, NRAS,
ADGRA3, SPRING1, CYP1B1, CENPVL3, CDS1, ARHGAP42, DRC1, LIMS4, PTP4A1, AFDN, WLS, EIF4EBP2, SPPL3, RBM15B, WASF3, CRISPLD1, PARD3, ENAH, TLNRD1, TEX26, TGIF1, NUS1, MYO5B, ECE1, JOSD1,
TMEM200C, RHCG, CENPVL1, RP11-141O19.1, TP53BP2, CASK, ATF3, SPINK1, CDKN2B, DSG2, TES, PPM1B, PCDH19, BMF, MID1, KLHL5, MRTFA, CNOT11, CCL7, RAPGEF2, PHF10, FNDC4, FOSL2, JPT2, BMP2,
EDNRB, GULP1, INTS15, PDE3A, TM4SF1, MAPK6, SPRED1, RBM46, PANX1, PLCL1, FRZB, GATA4, PTPN21, SOWAHB, HOXA1, YWHAZ, RIPK4, WEE1, LSM14A, ZBTB42, AC012314.1, AC012314.2, AC012314.3, AC012314.4, AC012314.5,
AC012314.6, F11R, CFAP77, FOXA1, SOX21, GDF10, CD276, ARHGAP42P2, DIPK2A, SNX9, KLF10, ATP13A3, TLE1, ZNF664, RAPGEF1, NUAK1, TRIB1, AMMECR1L, ATXN7L3B, IGFBP2, ICAM1, HOXD1, SLC19A2, LRAT, SERPING1,
CTNNA1, RAF1, ELOVL2, ZFP36L2, MEIS3P1, EPAS1, LYPD1, MSANTD3, PTCHD3, STX3, CFAP126, CCN2, GABARAPL1, TMEM217, WBP1L, TSLIG3B, UBE2E1, CGN, SSH1, PGM2L1, SOWAHC, KCMF1, PRSS44P, ALKAL2, MFGE8,
CDV3, DCAF12L1, TNFAIP1, SLC17A8, RAB11FIP1, GSTA3, KDM6A, PHC2, MYZAP, NFIL3, BNIP3P17, RAP2C, SEMA6A, EPHB2, RHOQ, PAWR, ZNF853, GASK1B, PTPN9, TP53INP1, GPRC5B, CCNJL, NUAK2, GATA6, ZFYVE1,
IL6, TADA2B, CCNJ, USP7, CD68, FGF2, NXT2, TMEM47, TXNRD1, NXPH2, TBC1D22B, CLPS, TAGLN2, BRPF3, HOXA4, ARHGEF5, TMEM127, FOXO3, GFRA1, TRIP4, SERTAD2, RERE, GIPC2, CASP7, AC096582.8,
RP11-501C14.7, OPN3, RP11-364B14.3, ZBED1, AUTS2, GAB2, EDN1, LL22NC03-24A12.9, SUSD6, LDHB, MERTK, ZNF317, INPP5A, ANXA5, TM9SF3, USP53, RAB5B, CPM, TMEM51, FUT4, PELI1, SOX4, NPPB, KITLG, DLX3,
CNN3, PCDHB2, ITPRIP, PPTC7, ADORA2BP1, CEMIP2, IDE, H1-10, IGSF3, NRARP, MAF, PRSS1, NOMO1, UGCG, ETV3, CRIPTOP7, USP43, ATP11B, MSN, CTRB2, ADGRL4, PWWP3B, CELA3A, RNF133
